GO term: endocardium formation
Species: Sus scrofa
Database: Gene Ontology annotations
Description: Formation of the endocardium of the heart. The endocardium is an anatomical structure comprised of an endothelium and an extracellular matrix that forms the innermost layer of tissue of the heart, and lines the heart chambers.
Identifier: GO:0060214
Parent terms: is a anatomical structure formation involved in morphogenesis; part of endocardium morphogenesis
Aspect: biological process
Evidence codes: IEA electronic annotation

Genes annotated directly (1):
- PROX1 (prospero homeobox 1): involved in, IEA
